Compound: LHVS
Species: Homo sapiens
Database: Probes & Drugs

Targets (8):
- CTSB (cathepsin B): inhibitor; biochemical pActivity 5.87
- CTSG (cathepsin G): cellular pActivity 4.4
- CTSK (cathepsin K): biochemical pActivity 8.3
- CTSL (cathepsin L): inhibitor; biochemical pActivity 8.15
- CTSS (cathepsin S): inhibitor; biochemical pActivity 9.0
- ELANE (elastase, neutrophil expressed): cellular pActivity 4.59
- HEPH (hephaestin): biochemical pActivity 8.7
- PRTN3 (proteinase 3): cellular pActivity 4.67
